# GOBP_NUCLEAR_CHROMOSOME_SEGREGATION

Organism: Homo sapiens
Source: MSigDB 2026.2.Hs, GO biological process

nuclear chromosome segregation

Members (322):
PINX1, CCDC61, SGO1, ABRAXAS1, BAG6, MEIOC, DMC1, ZWINT, INCENP, BCCIP, PRC1, DYNC1I1, SMARCA4, M1AP, KIF23, KMT5A, CEP57, KIF2A, ZW10, MSH5, SKP1, AURKC, CLASP2, PRICKLE1, KAT2B,
RAD21, STAG2, SMARCC1, RIPOR2, C9orf78, PTTG2, H3-5, ANAPC2, SMARCE1, H3-3A, SKA2, ANAPC7, KIF2B, SMARCB1, TENT4A, STAG1, ARHGEF10, PTTG1, BECN1, TTL, NUDC, CHMP6, DYNC1I2, ACTL6A, RAB24,
BIRC5, EML4, CDC42, ARID1A, CDC23, SPICE1, ACTL6B, SPC24, BAZ1B, AURKB, CDC6, PRAP1, MAPRE1, KIF2C, SMC3, WAPL, KNSTRN, MAPK15, CHEK2, UHRF1, SGO2, KANSL3, TTK, BCL7A, P3H4,
CUL3, BCL7B, LSM14A, SMARCA2, SMARCD1, DYNLL2, PMF1, SYCP2, GOLGA2, HORMAD2, HASPIN, DYNLT1, VPS4B, ARID1B, CDCA8, KANSL1, PIBF1, ZWILCH, SPATA22, STAG3, KNL1, RB1, AKAP8L, CCNB1, ANAPC1,
DPF3, MAP9, TUBG2, CHMP5, MND1, NCAPH, H3-3B, CHMP2B, CEP97, TEX11, CHFR, DYNLRB2, KIF14, MAP3K20, UBE2C, KAT5, XRCC3, ATM, TOP2B, INO80, SYCE1, CHMP1B, HNRNPU, CEP57L1, TERB2,
KIF18A, TERB1, SKA1, PRP4K, AAAS, CENPA, TPX2, DPF1, PRDM9, MOS, TEX15, TEX12, CENPE, KIF25, SIRT2, NUSAP1, CEP192, RMDN1, DYNC1LI1, CCDC66, WASHC5, KIF15, DDB1, MAD2L1BP, KIF3B,
SMARCD2, NIPBL, MEIKIN, SMC4, CHMP4BP1, MAP1S, ANAPC5, KPNB1, MEI4, TOP2A, FANCD2, DYNLT3, NCAPD2, PTEN, FLNA, NUMA1, MAD2L2, KNTC1, SPDL1, RCC2, RAB11A, DPF2, RNF212B, TACC3, KLHDC8B,
NCAPG, PHF10, TPR, DYNLRB1, BRD7, MIS12, RIOK2, BUB3, PTTG3P, MAD2L1, FBXO5, CDK5RAP2, RNF212, NCAPG2, AKAP8, DLGAP5, C14orf39, PBRM1, ANKRD53, DCTN2, CHMP4A, CENPQ, ZCWPW1, DUSP1, ANAPC15,
KASH5, SMARCC2, NCAPH2, NUP62, CCSAP, H3Y2, KIF4A, SIRT7, SACK1D, KIFC1, NEK6, BOD1, SYCE2, FBXO47, NDC80, SYCE1L, SPIDR, GEN1, MAD1L1, SKA3, H3Y1, KIF4B, LCMT1, SYCE3, TUBB8,
SYCP1, SUN1, PPP1CC, ARID2, ZNF207, RCC1, NEK2, SMC2, DYNC1H1, PSMC3IP, NCAPD3, HSPA1A, SMARCA5, SPAG5, SPC25, APC, DYNLL1, KIF11, TRAPPC12, BCL7C, KATNB1, SIRT1, NAT9, RAN, RMI2,
CHMP2A, KIF18B, LATS1, CDC20, CHMP3, CLASP1, CDC16, RANGRF, FMN2, GEM, CHMP4B, RRS1, CHAMP1, CCNB1IP1, NSL1, MEIOB, MZT1, PLK1, WRAP73, SMARCD3, RHOA, CENPF, SMC1A, RACGAP1, NSMCE2,
SHOC1, CHMP7, PSRC1, MAJIN, DRG1, MISP, CENPC, DIS3L2, NUF2, ANAPC11, ANKRD31, BUB1, HECW2, H3-7, DSN1, KLHL22, TRIP13, CDT1, ANAPC4, IHO1, MAP10, SEH1L, IK, CHMP1A, CENPI,
C1orf146, DCAF13, VPS4A, ECT2, ESPL1, KIF22, REDIC1, ABRAXAS2, HSPA1B, USP44, CDC27, PHF13, CDK1, SYCP3, BUB1B, EML3, CHMP4C, TEX14, TUBG1, TTN, ACTB, HORMAD1

Exact source: GO:0098813
